Organism: Caenorhabditis elegans
Source: WormEnrichr library Coexpression Predicted GO Biological Process 2018
Set type: genes predicted for the term from their co-expression with genes already linked to it

Genes (69):
- plk-1 (Serine/threonine-protein kinase plk-1)
- sftb-1 (Splicing factor 3B subunit 1 domain-containing protein)
- phf-10 (PHD finger protein 10;PHD-type domain-containing protein)
- fcd-2 (FANCD2)
- gon-4 (GON-4-like protein)
- him-1 (Structural maintenance of chromosomes protein 1)
- hcp-6 (Condensin-2 complex subunit hcp-6)
- athp-2 (Bromodomain adjacent to zinc finger domain protein 1A)
- mcm-7 (DNA replication licensing factor MCM7)
- mcm-10 (Protein MCM10 homolog)
- xpo-1 (Exportin-1 C-terminal domain-containing protein;Importin N-terminal domain-containing protein)
- npp-21 (TPR_MLP1_2 domain-containing protein)
- pig-1 (Maternal embryonic leucine zipper kinase)
- smgl-2 (ATP-dependent RNA helicase DHX34)
- tim-1 (Protein timeless homolog)
- emb-5 (Suppressor of Ty 6 homolog)
- cyk-4 (Rac GTPase-activating protein 1)
- lex-1 (Tat-binding homolog 7)
- sin-3 (Paired amphipathic helix protein sin-3)
- top-2 (DNA topoisomerase 2 top-2)
- efl-1 (E2F/DP family winged-helix DNA-binding domain-containing protein)
- let-418 (Protein let-418)
- ndc-80 (Kinetochore protein ndc-80)
- dsh-2 (DiSHevelled related)
- skp-1 (mammalian SKIP (Ski interacting protein) homolog)
- smc-4 (Structural maintenance of chromosomes protein 4)
- pold-1 (DNA polymerase delta catalytic subunit)
- hcp-1 (HoloCentric chromosome binding Protein)
- hcp-4 (HoloCentric chromosome binding Protein)
- him-17 (High Incidence of Males (increased X chromosome loss))
- pbrm-1 (Bromo domain-containing protein;HMG box domain-containing protein)
- ubq-1 (Ubiquitin-related)
- mel-28 (Protein mel-28)
- hsr-9 (Protein hsr-9)
- isw-1 (Chromatin-remodeling complex ATPase chain isw-1)
- swsn-2.2 (SWI/SNF chromatin-remodeling accessory subunit 2)
- scc-3 (Cohesin subunit scc-3)
- apr-1 (Adenomatous polyposis coli protein;Adenomatous polyposis coli protein-related protein 1)
- mes-4 (Histone-lysine N-methyltransferase mes-4)
- ced-9 (Apoptosis regulator ced-9)
- ifet-1 (Translational repressor ifet-1)
- thoc-2 (THO complex subunit 2)
- spt-16 (FACT complex subunit spt-16)
- lem-4 (Ankyrin repeat and LEM domain-containing protein 2 homolog)
- zen-4 (Kinesin-like protein)
- srgp-1 (Rho-GAP domain-containing protein)
- pole-1 (DNA polymerase epsilon catalytic subunit)
- npp-10 (Nuclear pore complex protein Nup98)
- lin-54 (CRC domain-containing protein;Protein lin-54)
- capg-1 (Condensin complex subunit capg-1)
- scc-1 (Sister chromatid cohesion protein 1)
- hcf-1 (Host cell factor homolog hcf-1)
- drsh-1 (Ribonuclease 3)
- rnr-1 (Ribonucleoside-diphosphate reductase large subunit)
- icp-1 (Inner centromere protein ARK-binding domain-containing protein)
- wee-1.3 (Membrane-associated tyrosine- and threonine-specific cdc2-inhibitory kinase wee-1.3)
- kle-2 (Condensin-2 complex subunit kle-2)
- cdt-2 (WD_REPEATS_REGION domain-containing protein)
- rcor-1 (REST corepressor rcor-1)
- ergo-1 (Piwi domain-containing protein;Piwi-like protein ergo-1)
- pqe-1 (Putative RNA exonuclease pqe-1)
- ubr-5 (E3 ubiquitin-protein ligase UBR5)
- ani-1 (Anillin-like protein 1)
- mcm-4 (DNA replication licensing factor mcm-4)
- spr-5 (Lysine-specific histone demethylase 1)
- ctf-4 (WDHD1/CFT4 second beta-propeller domain-containing protein)
- nasp-2 (Tetratricopeptide SHNi-TPR domain-containing protein)
- tlk-1 (Protein kinase domain-containing protein;Serine/threonine-protein kinase tousled-like 1)
- vrk-1 (Serine/threonine-protein kinase VRK1)

Set: negative regulation of mitotic cell cycle (GO:0045930)
